Organism: Mus musculus
Source: miEAA, miRBase Seed family mature

microRNAs (1):
- mmu-miR-6399

microRNA set: UGCAAUG
